PCMT1
Homo sapiens, miEAA, miRTarBase mature

microRNAs (25):
- hsa-miR-106b-3p
- hsa-miR-1283
- hsa-miR-15a-5p
- hsa-miR-15b-5p
- hsa-miR-16-5p
- hsa-miR-195-5p
- hsa-miR-219a-5p
- hsa-miR-3135a
- hsa-miR-330-3p
- hsa-miR-4445-5p
- hsa-miR-4477b
- hsa-miR-4782-3p
- hsa-miR-495-3p
- hsa-miR-508-3p
- hsa-miR-548ag
- hsa-miR-548ai
- hsa-miR-548ba
- hsa-miR-5688
- hsa-miR-570-5p
- hsa-miR-646
- hsa-miR-6766-3p
- hsa-miR-7-1-3p
- hsa-miR-7-2-3p
- hsa-miR-7856-5p
- hsa-miR-877-3p
